TUBGCP6
Homo sapiens, miEAA, miRTarBase mature

microRNAs (3):
hsa-miR-324-5p, hsa-miR-335-5p, hsa-miR-193b-3p
